Organism: Homo sapiens
Source: MSigDB 2026.2.Hs, Human Phenotype Ontology

Members (5):
- EPG5 (ectopic P-granules 5 autophagy tethering factor)
- HMX1 (H6 family homeobox 1)
- NMNAT1 (nicotinamide nucleotide adenylyltransferase 1)
- CFAP20 (cilia and flagella associated protein 20)
- FDXR (ferredoxin reductase)

Gene set: HP_ULTRA_LOW_VISION_WITH_RETAINED_LIGHT_PERCEPTION
Ultra-low vision with retained light perception. Ultra-low vision but with retained ability to perceive the difference between light and dark. [https://orcid.org/0000-0003-0986-4123]
Exact source: HP:0032286
